RHOV GTPase Cycle R-HSA-9013424
Homo sapiens, Enrichr library Reactome 2022

Set type: genes taking part in a curated pathway
Resource: https://reactome.org/download-data

Genes (37):
ARHGAP12, ARHGEF7, BUB1B-PAK6, CCP110, CDC42, CEP97, CLTC, DEPDC1B, DLG5, DST, EPHA2, GIT1, GIT2, IQGAP1, MAP3K11, MYO9A, NCK1, NCK2, PAK4, PARD6A, PARD6B, PEAK1, PIK3R1, PKN1, PKN2,
RHOV, SH3RF1, SPTAN1, SPTBN1, TPM3, TPM4, TXNL1, USP9X, VANGL1, WASL, WDR6, ZNF512B
